GO term: late endosome to vacuole transport
Species: Danio rerio
Database: Gene Ontology annotations
Description: The directed movement of substances from late endosomes to the vacuole. In yeast, after transport to the prevacuolar compartment, endocytic content is delivered to the late endosome and on to the vacuole. This pathway is analogous to endosome to lysosome transport.
Identifier: GO:0045324
Parent terms: is a vacuolar transport; is a vesicle-mediated transport
Child terms with annotated genes: late endosome to vacuole transport via multivesicular body sorting pathway (11)
Aspect: biological process
Evidence codes: IBA biological aspect of ancestor; IEA electronic annotation; ISS sequence or structural similarity

Genes annotated directly (2):
- chmp7 (charged multivesicular body protein 7): involved in, ISS
- pik3r4 (phosphoinositide-3-kinase, regulatory subunit 4): involved in, IEA

Genes annotated directly: involved in, IBA (7):
chmp2a, becn1, chmp1b, chmp2ba, chmp3, chmp2bb, chmp1a

Further genes annotated to more specific terms (10):
chmp4ba chmp4bb chmp5b chmp6b ptpn23a ptpn23b snf8 vps25 vps36 vta1
